Organism: Candida albicans SC5314
Source: Gene Ontology annotations
Aspect: biological process
Evidence codes: ISO sequence orthology

Genes annotated directly (3):
- C4_06180C_A: acts upstream of or within, ISO PMID:17956975
- PRP39 (Prp39p): acts upstream of or within, ISO PMID:17956975
- SNR6 (ncRNA): acts upstream of or within, ISO PMID:17956975

Further genes annotated to more specific terms (84):
- BRR2
- BUD31 (U2 snRNP complex subunit)
- C2_04070C_A
- CAALFM_C102090CA (uncharacterized protein)
- CAALFM_C102900CA (mRNA splicing protein)
- CAALFM_C104120CA (U2 snRNP complex subunit)
- CAALFM_C104790WA (uncharacterized protein)
- CAALFM_C104990CA (uncharacterized protein)
- CAALFM_C105220CA (uncharacterized protein)
- CAALFM_C108890CA (U2 snRNP complex subunit)
- CAALFM_C111280WA (uncharacterized protein)
- CAALFM_C111300CA (mRNA splicing protein)
- CAALFM_C112630CA (U2-type spliceosomal complex subunit)
- CAALFM_C112670CA (U4/U6-U5 snRNP complex subunit)
- CAALFM_C112750CA (uncharacterized protein)
- CAALFM_C200280CA (U2-type spliceosomal complex subunit)
- CAALFM_C202300WA (U4/U6-U5 snRNP complex subunit)
- CAALFM_C206650CA (U4/U6-U5 snRNP complex subunit)
- CAALFM_C206790WA (U2 snRNP complex subunit)
- CAALFM_C300100WA (mRNA splicing protein)
- CAALFM_C300500CA (mRNA splicing protein)
- CAALFM_C300660WA (U2 snRNP complex subunit)
- CAALFM_C303330CA (uncharacterized protein)
- CAALFM_C305150WA (uncharacterized protein)
- CAALFM_C305940CA (uncharacterized protein)
- CAALFM_C401280CA (uncharacterized protein)
- CAALFM_C403150WA (mRNA-binding U2 snRNP complex subunit)
- CAALFM_C404930CA (U2-type spliceosomal complex subunit)
- CAALFM_C500920WA (U4/U6-U5 snRNP complex subunit)
- CAALFM_C501310WA (uncharacterized protein)
- CAALFM_C501930WA (SF3a splicing factor complex subunit)
- CAALFM_C502810WA (U4/U6-U5 snRNP complex subunit)
- CAALFM_C503110CA (mRNA splicing protein)
- CAALFM_C601200WA (uncharacterized protein)
- CAALFM_CR02590CA (DEAH-box RNA helicase)
- CAALFM_CR10060WA (U2 snRNP complex subunit)
- CEF1 (Cef1p)
- CR_00500C_A
- CR_03190C_A
- CWC22 (U2-type spliceosomal complex subunit)
- DBP2 (DEAD-box ATP-dependent RNA helicase)
- DBR1 (RNA lariat debranching enzyme)
- EXM2 (Exm2p)
- FAL1 (ATP-dependent RNA helicase)
- HUB1
- ISY1 (Isy1p)
- LEA1 (U2 snRNP complex subunit)
- LSM4
- LSM5
- LSM6 (U4/U6-U5 snRNP complex subunit)
- MNE1
- MSL5
- MUD2
- PRP11
- PRP18
- PRP19
- PRP22 (DEAH-box ATP-dependent RNA helicase)
- PRP3 (U4/U6-U5 snRNP complex subunit)
- PRP4
- PRP40
- PRP42 (mRNA splicing protein)
- PRP45 (mRNA splicing protein)
- PRP5 (DEAD-box RNA helicase)
- PRP8 (U4/U6-U5 snRNP complex subunit)
- SKY1
- SLU7 (mRNA splicing protein)
- SMB1
- SMD1
- SMD2 (mRNA splicing protein)
- SMD3 (mRNA splicing protein)
- SME1
- SMX2
- SMX4 (U4/U6-U5 snRNP complex subunit)
- SNP1
- SNP3 (Sm-like protein)
- SNU114 (U5 snRNP GTPase)
- SNU13
- SNU66
- SUB2 (ATP-dependent RNA helicase)
- SYF1
- TRY2 (Try2p)
- YHC1
- YPT1 (Rab family GTPase)
- YSF3

GO term: RNA splicing, via transesterification reactions
Splicing of RNA via a series of two transesterification reactions.
Identifier: GO:0000375
Parent terms: is a RNA splicing
Child terms with annotated genes: RNA splicing, via transesterification reactions with guanosine as nucleophile (1); RNA splicing, via transesterification reactions with bulged adenosine as nucleophile (86)
